Organism: Macaca mulatta
Source: Gene Ontology annotations
Aspect: biological process
Evidence codes: IBA biological aspect of ancestor; IEA electronic annotation

Genes annotated directly (5):
- CROT: involved in, IEA
- CPT1C: involved in, IBA
- CPT1B: involved in, IBA
- CPT2: involved in, IEA
- CPT1A: involved in, IBA; IEA

Further genes annotated to more specific terms (7):
ACADM, ALDH9A1, CRAT, SHMT1, BBOX1, TMLHE, SLC25A45

GO term: carnitine metabolic process
The chemical reactions and pathways involving carnitine (hydroxy-trimethyl aminobutyric acid), a compound that participates in the transfer of acyl groups across the inner mitochondrial membrane.
Identifier: GO:0009437
Synonyms: carnitine metabolism; vitamin Bt metabolic process; vitamin Bt metabolism
Parent terms: is a amino-acid betaine metabolic process
Child terms with annotated genes: carnitine metabolic process, CoA-linked (2); carnitine biosynthetic process (6)
